P10.ap
Caenorhabditis elegans, WormBase anatomy annotations

post-embryonic cell of pedigree P10.ap

Identifier: WBbt:0007214
Parent terms: is a post-embryonic cell

Genes expressed here (1):
- mab-5 (Homeobox protein mab-5): WBPaper00001798
